# hereditary sensory and autonomic neuropathy type 7

Organism: Saccharomyces cerevisiae S288C
Source: Alliance of Genome Resources disease annotations
Evidence codes: IEA electronic annotation

A hereditary sensory and autonomic neuropathy characterized by insensitivity to pain, mild muscle weakness, delayed motor development, hyperhidrosis and gastrointestinal dysfunction that has material basis in heterozygous mutation in the SCN11A gene on chromosome 3p22.

Associated genes (1):
- CCH1 (calcium channel protein CCH1): implicated via orthology, IEA based on SCN11A (Hsa), Scn11a (Mmu)

Identifier: DOID:0070149
Synonyms: congenital insensitivity to pain with gastrointestinal dysfunction and hyperhidrosis; hereditary sensory and autonomic neuropathy, type VII; HSAN7; HSAN VII
Parent terms: is a hereditary sensory and autonomic neuropathy; is a autosomal dominant disease; is a Congenital Pain Insensitivity
